blood vessel
Homo sapiens, Harmonizome dataset TISSUES Curated Tissue Protein Expression Evidence Scores

Any of the vessels through which blood circulates in the body. (BRENDA Tissue and Enzyme Source Ontology, BTO_0001102)

Set type: tissue
Association: protein-tissue associations by integrating evidence from manual literature curation
Measurement: association by literature curation

Genes (622):
FIBP, LAMC1, MED6, ANGPT2, NSFL1C, SEC61G, RNF181, ACE, NDUFAF4, ATP5MG, MMP9, LAMTOR2, EIF3K, PARP6, HERC6, A2M, OTUB1, GOLGA7, APBB2, SELE, ERG28, CFAP263, SCD5, DIMT1, HILPDA,
CKLF, NDUFA3, FGF5, RIPK1, PPP4R3A, PPP3CC, VKORC1, SCAMP1, NIP7, KLF12, ATRIP, CLCN6, SPCS1, CDC5L, ANAPC15, APOM, ANAPC11, VNN1, UBAC1, HUWE1, DGKE, GP1BA, ABHD18, TBCA, CYP27A1,
SAMD1, USP16, ARHGAP17, PRKD2, POGLUT2, JKAMP, PRKAA1, NIPSNAP3A, AOAH, SPAG7, GPBP1, SDCCAG8, RAB23, NDUFC1, TCEANC, SSR2, MRPS7, TGM2, SUMO2, ZC3H15, MTCH2, CRISPLD1, VTA1, ATP6AP2, FXYD5,
PGS1, MRPL1, NSMCE1, SCFD2, CIAO2B, CNIH4, CCRL2, HHIP, RTCB, NOP58, BTK, NDUFB10, ARL4A, RIPK2, ZRANB1, ABCB7, MMRN1, FOCAD, RTN4, UQCR10, RBM8A, TBC1D8, STAC, E2F6, HIKESHI,
EEF1E1, IFITM3, NDUFB9, AMZ2, VPS26A, HBA2, TIMM17B, IFT25, TSC22D3, RRP36, DNAJC13, PROCR, MRPS28, MMP10, ENSA, MRPS24, NT5C3A, CYP4X1, AKAP12, P4HA3, ITGA11, CTBP2, AUP1, MRPL38, DOCK5,
RAN, DYNC1LI1, HACD3, ATP7A, UNC50, ANTXR2, SARNP, FKBP5, VIM, MCOLN1, FLNB, AEBP1, KCNMB1, SMC3, AHSP, JAG1, ALAS2, ADH1A, DDX27, MSTO1, FOSL1, CLEC7A, STYX, BAZ1A, ANGPTL4,
CSRP2, CALD1, CYLD, POP5, VOPP1, AHCY, CDK5RAP1, HERPUD1, PSMA7, CLCN5, EVI2B, TNFAIP2, NCF2, FMC1, SLC13A4, SPHAR, SAMD9, LYPLA1, LTN1, C2orf15, MACROH2A1, MRPL51, BMAL2, EGLN1, TACC2,
BABAM1, LUC7L2, TMEM204, GCDH, PGAP6, UBE2E3, VWF, NOP16, ENO1, TNFRSF25, GFM2, TMEM59, RCL1, GSTK1, OTOGL, PIGP, ITM2A, COPZ1, PTAFR, GRHPR, RPL26L1, PTGIS, CFLAR, ZCCHC7, P2RX7,
SCFD1, FUT7, GSTM1, EMCN, TBCK, CD300A, MSRB1, PROM1, CHST1, ATP6V1G1, CCT5, FYB1, ARL1, MCAM, CRYGS, SEC23IP, HAVCR2, CTHRC1, CCDC167, FZD5, TWSG1, SUMO3, CHMP4A, NSUN3, PTX3,
DCBLD2, CCDC59, LIPG, PRPF40A, TRMT1L, CTNNBL1, RABGAP1, ENOPH1, STOML2, FBXO9, FGD6, DROSHA, MRPL27, MRPS23, PTPRG, SMOC2, CSTF2T, DCPS, GATA2, PIGY, SIGLEC15, TNFAIP1, VAMP5, TRAPPC4, TESPA1,
GPHRB, DPH5, OSTC, DENND1A, PDSS1, ZNF419, IL12RB1, APOL3, CHMP5, GOSR1, POLR1C, SLC14A1, PMPCB, CNPY3, C1GALT1C1, ERGIC2, RIPK3, S1PR1, EIF6, NUDT5, ADAMTS1, PSMC6, NLRP3, CD109, COX7A2,
NACA, ZNF385A, SIRPB2, TMEM230, ANP32E, CD84, NDST1, NELFCD, VCL, MYL9, CLCN2, NDUFB2, NACA3P, ZNF254, GINS2, ATP5MJ, KCNIP2, TBC1D7, CXCR3, THBS1, APP, NDRG1, ATRAID, ZMYM5, CCL23,
MYL6, ADGRG6, RUVBL1, SLC60A2, SSU72, SCIMP, ECE1, CD320, EIF4E2, TDRKH, FOSL2, PTPN6, ATP13A3, ITGA2, FN1, TCEAL3, ZNF706, HIGD1A, CLCN3, MYLK, NOD1, CCN2, ZC3HC1, FLVCR2, GLB1L2,
SRRM2, ZNF581, WDR41, SWAP70, CD68, OTOG, FUCA1, SKIL, SEC22B, ASF1A, TRAPPC2L, TMEM9, SMAD7, PPA2, CTDSPL2, CLDND1, AHSA1, ZCCHC17, MXD3, NOX4, ARMCX1, MS4A6A, ORMDL1, PFDN2, TCTN1,
TYROBP, MINDY3, NDUFB1, ARNT, MARCHF2, LAS1L, ADH1B, XRCC5, PAIP2, EMC4, COMMD6, MRPL37, VIRMA, PPP1R15A, CNN1, DDOST, ZNF71, CXXC5, TRMT112, BRF2, NUCB1, GFI1B, COQ5, NME6, ELP5,
JAM2, IRAK2, VCAN, INTS4, NDUFC2, PLA2G2D, RPA1, VPS4B, SSBP3-AS1, TRPV4, PNISR, FARS2, FBN2, MCCC1, DAPP1, LIN37, RARG, COG6, MPDU1, ADD2, TJP2, DYNLRB1, CCL18, NDUFB6, SNN,
PUM1, CDCA8, BZW2, ZNF211, NDUFA7, HACL1, TMEM14C, AASDH, NDOR1, YIPF5, SMIM24, ALG5, ERN1, CDH13, KCNMA1, ORMDL2, MRPL33, GMFG, ITGAV, PSMC4, KLHDC1, STXBP6, CARD8, C1QTNF3, PTGS2,
SETD2, ZDHHC17, SARAF, TXNDC17, HM13, TRNT1, PLXDC1, FLOT1, RPL36, MTM1, FOXP1, TMEM106A, ARL6IP5, KIF20A, TRAT1, TSC2, NOTCH1, COX16, TBC1D8B, MYEF2, MRPL48, CDK5RAP3, PPP1R14A, DCAF13, SAE1,
GLT8D1, TFIP11, THYN1, PPBP, MTRES1, MAGOH, GATB, COA3, ATP5PD, CD300LF, KLHDC3, PLOD2, MTTP, DPP8, ZNF713, PPHLN1, INPP5F, STX5, RBM22, DDAH2, NDUFS5, MMADHC, ARHGAP25, PLEKHA8P1, PPIF,
LTAP1, PGM2, LIPA, SELENOK, ZNF580, CDH5, IPO9, WDR26, MRPS18B, USP39, SPRY4, TWF2, ITGA10, RPRD2, SCPEP1, MRPS17, INIP, NHP2, TAGLN, METTL2A, TRIAP1, MRPL32, DNAJB6, SLC2A5, CNOT2,
OSTM1, SLMAP, TMEM69, OSER1, TMEM138, SHROOM3, GNS, MTFP1, ESM1, LAT2, PHF10, UFC1, TRMO, MS4A7, FARSB, RPL5, APOL2, CSGALNACT2, GNPDA2, ZC3H7A, MKRN2, EIF3L, SF3A2, ING3, ATP5MF,
ABI1, PGR, RANGRF, PDE4D, MRPL18, HRH4, MRPL22, SPTAN1, UBE2J1, HSDL2, TRAPPC6A, DNAJC8, BTD, PDZD11, MORF4, RASD2, VCAM1, NDUFB8, TECR, VDAC3, AKT1S1, ANGPT4, EXO5, PLTP, SON,
EIF3M, AASDHPPT, SERF2, KCTD10, UXT, POGK, NOB1, MPC1, LRP10, RANBP1, AFF4, TMEM258, SLC40A1, TCERG1, MRPL42, POMP, PDGFD, GNG5, ZNF326, ADGRE1, NDUFA2, IL33, ARF6, DGKZ, PHLDB2,
IDS, SLC7A7, MTERF4, GPHRA, ANXA2, SCARF1, STOML1, COPB1, SUCNR1, IMPA1, MED4, SPOP, AATF, FADD, HBA1, SUPV3L1, EGLN3, HYPK, PNRC2, TIMM21, POLI, PGD, CNIH1, COQ9, GPSM3,
OSTF1, SDR42E1, SECISBP2L, JTB, MYD88, EIF2A, AGER, ICAM2, PLCG1, TMEM126B, MED11, PLCD1, RORA, GSKIP, PARP9, TMEM216, NFXL1, CCND3, TBXA2R, RFXANK, CHST2, ZNF571
